hsa-miR-4529-5p
Homo sapiens, Harmonizome dataset TargetScan Predicted Conserved microRNA Targets

Link: http://www.targetscan.org/cgi-bin/targetscan/vert_70/targetscan.cgi?mirg=hsa-miR-4529-5p
Set type: microRNA
Association: target gene-microRNA associations predicted using conserved miRNA seed sequences
Measurement: association by computational motif search

Genes (128):
DNAJC14, PRKAR1A, MEX3C, RHOA, CSDE1, UNC5D, KIRREL2, PRR9, ZFYVE26, CD2BP2, ALG10B, APBA2, HS3ST4, CERS5, LRP1, GABARAPL1, CHAD, ARHGEF15, ZSCAN29, MYBPC3, RANBP10, TRIM9, KMT5A, TRMT1L, ZFAND3,
TASOR, DST, EPHA3, ABLIM2, ZNF654, CHMP5, MAN1A2, TMEM108, CTBP2, EVI5L, BNC2, CNNM3, MAPK6, TPGS2, RAPGEF5, IGF1R, SCARF2, SLAIN2, EIF4G1, MARCKSL1, SAP30L, CAMK1D, CPEB2, CNOT6L, PIP4K2C,
PPFIA2, ZFAND5, DYRK1B, SELENOH, PLK2, LSAMP, U2AF2, SDC3, SP4, PARP6, LRP6, H3-3B, SREK1, RAP2C, DENR, PTGFRN, NKX2-2, CIRBP, KCNIP1, UQCRB, MARCHF1, UNC5CL, NDRG3, RALGPS1, ABCA1,
SRSF6, TBL1XR1, CNOT6, JPH2, DCLK1, ZFTA, PLCD3, RPS6KA3, LZTS3, CTDSPL2, ARHGAP29, SPACA4, NAA25, HELZ, FKBP5, RAB5B, EIF5, ATG7, ZC3H12B, SEMA3G, RBBP4, TSC22D3, RBMS3, TMEM127, SGTB,
SIN3A, SLC16A6, BCL9L, ATXN1L, SLC31A1, CAPRIN1, SSH2, HECA, APBB2, TBL1X, RIMKLB, GGCX, PGRMC2, DCX, ZNF747, FOXP2, RBM8A, CCDC71L, TP53INP1, CD84, AAK1, NIBAN1, SIPA1L3, ANKRD52, LRATD1,
CCDC97, KIAA1549L, FOXO3
